Gene list: aldh7a1
Organism: Homo sapiens
Source: Harmonizome dataset GeneRIF Biological Term Annotations
Set type: biological term
Association: gene-biological term associations from literature-supported statements describing functions of genes
Measurement: association by literature curation
aldehyde dehydrogenase 7 family, member A1. The protein encoded by this gene is a member of subfamily 7 in the aldehyde dehydrogenase gene family. These enzymes are thought to play a major role in the detoxification of aldehydes generated by alcohol metabolism and lipid peroxidation. This particular member has homology to a previously described protein from the green garden pea, the 26g pea turgor protein. It is also involved in lysine catabolism that is known to occur in the mitochondrial matrix. Recent reports show that this protein is found both in the cytosol and the mitochondria, and the two forms likely arise from the use of alternative translation initiation sites. An additional variant encoding a different isoform has also been found for this gene. Mutations in this gene are associated with pyridoxine-dependent epilepsy. Several related pseudogenes have also been identified. [provided by RefSeq, Jan 2011] (NCBI Entrez Gene Database, 501)

Genes (4):
ALDH7A1, MAN2A1, AP3S1, KCNQ1
